# abnormally increased number of digit

Organism: Xenopus tropicalis
Source: Xenbase phenotype annotations

The presence of an increased number of digit.

Genes whose perturbation gives this phenotype (3):
- ift80 (intraflagellar transport 80): CRISPR PMID:34548398
- ift172 (intraflagellar transport 172): CRISPR PMID:34548398
- ift70a (intraflagellar transport 70a): CRISPR PMID:34548398

Identifier: XPO:0103632
Synonyms: Extra digit
